Organism: Mus musculus
Source: miEAA, miRWalk GO mature

microRNAs (4):
- mmu-miR-26a-5p
- mmu-miR-324-3p
- mmu-miR-124-3p
- mmu-miR-125b-5p

microRNA set: GO0008757 s adenosylmethionine dependent methyltransferase activity
